Stabilization Of P53 R-HSA-69541
Homo sapiens, Enrichr library Reactome 2022

Set type: genes taking part in a curated pathway
Resource: https://reactome.org/download-data

Genes (56):
PSMD5, PSMB7, PSMB8, PSMB4, PSMB5, PSMB1, PSMD7, PSMC6, PSMA1, PSMB11, PSME4, PSMA5, PSME1, PSMD13, TP53, PSMC1, PSMA7, UBC, PSMD12, PSMB6, PSMA6, PSMD6, PSMC3, CHEK2, PSMC4,
PSMD4, MDM2, PHF20, UBA52, ATM, PSMB10, PSMD10, SEM1, PSMA3, CARD16, PSMD8, PSME2, PSMF1, PSMB9, PSMA2, PSMD14, PSMD2, PSMB2, PSMD11, PSMD3, PSMC2, PSMA4, CDKN2A, PSME3, UBB,
PSMB3, PSMD9, RPS27A, PSMA8, PSMC5, MDM4
